# NAD(P)H dehydrogenase (quinone) activity

Organism: Candida dubliniensis CD36
Source: Gene Ontology annotations
Aspect: molecular function
Evidence codes: IEA electronic annotation

Catalysis of the reaction: NAD(P)H + H+ + a quinone = NAD(P)+ + a quinol.

Genes annotated directly (3):
- PST1 (Pst1p): enables, IEA
- YCP4 (flavodoxin-like fold family protein): enables, IEA
- PST2 (Pst2p): enables, IEA

Identifier: GO:0003955
Parent terms: is a oxidoreductase activity, acting on NAD(P)H, quinone or similar compound as acceptor
